Transcription factor: Rbfox2 (RNA binding protein, fox-1 homolog (C. elegans) 2) (part 1 of 3)
Species: Mus musculus
Database: TFLink, small- and large-scale evidence

Targets (9275):
Atn1, Wac, Tmem19, Asb3, Pimreg, Cecr2, Klhl20, Atp8a1, Slc7a4, Serinc3, Exoc7, Lrig2, Mcf2l, Mmd2, Pgap3, Srp9, Ankrd34c, Dync2li1, Ubtd2, Arhgdia, Prkcd, Tnfsfm13, Brd2, Ephb3, Smim14,
Hdac4, Fmr1, Cep126, Pafah1b1, Arhgap11a, Arhgef18, Sox11, Qrfprl, Med4, Gtf2h1, Rgs22, Tmed7, Foxc1, Ubc, Upf3b, Nsrp1, Oxr1, Peli1, Lgr4, Egflam, Tmem147, Zfp1006, Phc3, Cyren, Dock5,
Sema4d, Sepsecs, Arglu1, Pmaip1, Cenpx, Dach2, Aard, Mlh1, Gm6034, Taldo1, Fzd4, Zfp365, Steap2, Cox5a, Comtd1, Kiaa1522, Zfp39, Ufsp2, Dnajc4, Bud13, M6pr, Arhgef6, Dnajb6, Gnl3, Defb42,
Msmp, Gtf2h2, Axin2, Cited2, Cilk1, Elovl5, Zfp622, Tma7, Faf1, Mrpl33, Taf1b, Htr1d, Slc25a43, Trpm4, Ocrl, Tut4, Zbtb12, Pde4b, Nbas, Ttyh3, Pkd2l2, Spats1, Gjb1, Acat2, Chmp4b,
Szrd1, Fabp5, Sema4b, Wwtr1, Ift80, Mvk, Poc5, Tmem87b, Boll, Morn2, Rap2a, Mrm2, Atp23, Pcmt1, Rps6ka3, Alkbh4, Slc13a5, Crim1, Commd5, Zswim1, Galns, Bloc1s3, Rexo4, Ubald1, Ndufa11,
Irgm2, Tnc, Cd2ap, Ppt1, Clcn2, Tmem39a, Nek11, Dctn3, Eef2k, Narf, Lhfpl5, Ess2, Zfp109, Ark2n, Stpg4, Sppl2a, Gsdmd, Ncoa1, Afdn, Ppm1l, Zdhhc2, Haspin, Fiz1, Fbxo28, Ogfod3,
Ptpra, Cttn, Rab1a, Zbed3, Dnajc12, Fcer1g, Dtwd1, Ing3, Oscp1, Fbxl7, Ldb3, Cav2, Proser1, Zfp92, Casc3, Arl4a, Xkr5, Cys1, Enah, Glo1, Ect2, Eva1c, Cryab, Gng8, Vamp8,
Zbtb20, Wnt10a, Ncor2, Ap5s1, Lgals1, Trp53i11, Tppp3, Ppie, Usp30, Ybx1, Ccna1, Wls, Nudt3, Tecpr2, Rack1, Polr2e, Mob1a, Cntrob, A430033K04Rik, Srrm1, Rab11fip2, Arl6ip1, Nelfa, Ap3d1, Cadm2,
Micall2, Eno1, Ola1, Hoxd8, Cks1b, Snip1, Cep57, Pias1, Map1lc3a, Atp6v1g2, Yif1a, Orc5, Ppp1r16a, Gcnt1, Nkiras1, Tpbg, Ripk2, Zcchc17, Atg4a, Ddhd2, Dusp9, Gosr2, Cstf2t, Nbeal2, Syngap1,
Atp6v0d1, Ube3c, Stoml2, Sephs1, Nr2f2, Cfap36, Rpl8, Hid1, Mydgf, Ogfod2, Aff4, Gen1, Cdca2, Scaf4, Ppm1a, Rnf181, Rfc4, Ptpn9, Hmgn5, Bap1, Ncaph, Nemp1, Pepd, B4galt3, Lonrf2,
Rbbp7, Hmgcr, Tars2, Trpc1, Hsp90b1, Pik3cd, Agpat3, Mcu, Txnrd1, Paxip1, Pitpnm2, Snrpa1, Zfp618, Ddhd1, Spry4, Cep85, Zpr1, Ptgr2, Srrt, Haus3, Clcn7, Gstm1, Ssr1, Fan1, Usp35,
Ccdc91, Cops5, Trappc2l, Nol7, Nfrkb, Tsn, Slc35b1, Timeless, Dpp9, Tmem144, Adam10, Ccdc122, Gnaq, Cyhr1, Cacna1b, Mlycd, Gbf1, Fbxw11, Fam53c, Isoc2a, Churc1, Pak3, Mt2, Zfyve16, Tor1b,
Rnaseh2a, Xkr4, Usp22, Nav1, Arl6ip5, Ido2, Rab23, Grm2, Phrf1, Pam, Etfb, Ankrd33b, Ap3b2, Lnpep, Smad5, Ube2s, Espnl, Dlx1, Tcf19, Ece1, Dync1i2, Aldh1l2, H2-K1, Sh3bp1, Vwc2l,
Tgif1, Pdpk1, 1700003F12Rik, Prkaa1, Fam32a, Kars1, Tiam1, Rpl27a, Zcchc13, Idh3b, Prrx2, Rpp25l, Ccdc102a, Atp5pf, Pank4, Slc12a6, Rhoj, Dync1li1, Tmem9b, Srrm3, Ccdc116, Git1, Il17rb, Scx, Msl2,
Pcsk2, Prkab2, Atp5mj, Atp6v1e1, Rybp, Glipr1l2, Gzmm, Zfp820, Tsga10, Mosmo, Kirrel3, Papola, Slc25a14, Tmem120b, Ltb, Edrf1, Psmb9, Mlxip, Arnt2, Eral1, Ly6e, Acot13, Bnc2, Maoa, Thap12,
Elf4, Smyd4, Ccdc186, Cd164, Nqo1, Kcmf1, Tefm, Afmid, Vmac, Ddx41, Or51b4, Enox2, Ncapg, Osbpl5, Naa50, Rfx1, Lsm14a, Khnyn, Slc46a3, Wdr70, B3galnt2, Ezh1, Rab32, Klc2, Ankrd60,
Rap2c, Dpy19l1, Srp68, Herc2, Cacna2d2, Dnajc3, Bgn, Sidt1, Adat1, Ippk, Slc30a5, Hipk3, Acadm, Samd5, Ncdn, Lamtor1, Iqsec1, Ank1, Elk1, Cdc42ep4, Mtch2, Rrp1, Tax1bp1, Dnajc19, Ostf1,
Fkbp1a, Lars1, Adprhl1, A730071L15Rik, Mars1, Mettl9, Alg3, Cog6, Pom121l12, Prr3, Pex3, Sez6, Fam227a, Gtf3c1, Mrps18c, Myo5c, Ano2, Prdm1, Thra, Rragc, Lacc1, Srd5a3, Slc26a10, Hspb1, Mvd,
Rpusd4, Nup54, Prxl2c, Syce3, Palm3, Usp47, Slf1, Usp42, Pard3, Aldh4a1, Cops3, Shroom1, Bsg, Slc16a1, Anxa1, H3-3a, Slk, Kctd13, Ppid, Glmn, Borcs6, Tceal8, Apln, Anapc4, Wnt9b,
Pheta2, Jmjd6, Slc20a2, Fam89b, Lin7c, Npc1, Lmbrd1, Fgfr2, Rbm39, L3mbtl1, Plagl2, Plekhg4, Ap5z1, Hmgxb3, Chd1l, Tgfb2, Gm9949, Tomm5, A4galt, Rpl9, Camsap2, Phf23, Qtgal, Foxj2, Satb2,
Csf1, Rhpn1, Zfp974, Trim39, Nifk, Zfp760, Atp6v0a1, Marcksl1, Taf7l, Txnrd3, Mfap1b, Ppa2, Lsp1, Atf2, Pycr2, Zfp202, Khdc4, Rplp2, Cdc45, Atcay, Pmm2, Cdkn2aip, Trip6, Mta2, Ppp1r14bl,
Cenpp, Negr1, Polg2, Prcp, Mon1a, Tubb4b, Ruvbl1, 1500011B03Rik, Prickle3, Selenot, Birc5, Gpn3, Traf2, Calu, Sco1, Mmgt1, Actb, Orai3, Rpl37, Pak2, Rps5, Ninj1, Il4i1, Mtfr1, Timm17a,
Fundc2, Cyth2, Emp1, Kiaa0100, Eif5, Pigm, Ccne1, Hoxb1, Lgals3, Calcoco1, Wdfy1, Nherf1, Wdsub1, Pik3r5, Rnf167, Gmppb, Gpat4, Lrriq3, Syde2, Nvl, Rpl7l1, Kdsr, Nacc1, Arhgef7, 6430550D23Rik,
Ramac, Setd1a, Sema3f, Eps15l1, Fbxo25, Cdk14, Plekhm2, Gngt2, Cox11, Katna1, Camta1, Gde1, Extl1, Man2b2, Scaf8, Ikzf5, Tead2, Samd8, Ssna1, Rgs16, Asphd2, Ptch1, Fkbp15, Mtnap1, Scd2,
Frzb, Apba3, Fhad1, Fbxl8, Alkbh6, Hmbs, Gm10645, Rfc1, Ptprk, Plcl2, Ccdc12, Tbce, Rnf123, Orc1, Tarbp2, Psmc1, Pdap1, Pold2, Cdca5, Map3k7, Ankrd50, Otud6b, Robo3, Prss44, Cacng7,
Gm10549, Tbrg1, Socs2, Clxn, Atp6v1d, Sgk1, Rbm10, Ran, Tgfb1, Izumo4, Syt14, Vwa1, Pspc1, Ascc1, Marchf5, Sccpdh, Osgep, Cdk5rap1, Tsr3, Zfyve1, Hnrnpll, Socs4, Rpl6, Me2, Eid2b,
Btbd3, Smad7, Lpgat1, Rtel1, Fnbp1, Spata16, Fbxo10, Ctdspl, Npat, Ewsr1, Ugt8a, Sptan1, Ankrd66, Ergic2, Sec22b, Pxk, Myo7a, Akap7, Mrpl58, Mafb, Zfp709, Grb10, Dennd10, Rbmxl1, Nek9,
Anapc15, Dgkd, Ubap1, Zfp558, Cimap2, Bcl3, Skic8, Clu, Uchl5, Xpnpep1, Cox15, Dbi, Kat2a, Parp6, Pex13, Usp16, Man1a, Smc4, Atp13a3, Dcun1d4, Zranb2, Mapda, Rmc1, Tubgcp5, Mastl,
Edem3, Pacrg, Plekhm3, Rps19, Bcl2, Cebpz, Blm, Snai2, Bcl6b, Pomp, Npm1, Tceal9, Phlpp2, Cby1, Zhx2, Cul4a, Pold4, Fbxl12, Prm3, Lrriq4, Nr4a2, Ttc39a, Acrbp, Exosc10, Amfr,
Phf13, Tsks, Krr1, 4930522L14Rik, Pde10a, Acp1, Lrrc36, Exoc1, Pcf11, Hspa9, Gtf3c5, Tti2, Vps9d1, Lancl2, Katnb1, Airim, Eef1g, Sf3a1, Ice2, Cabin1, Fbxl20, Cdkn1a, Mrps23, Fancm, Unc5d,
Ears2, Hdlbp, Gas2, Rab11fip3, Eif2b1, Arhgap10, Rgs2, Slc35e2, Igf2r, Prim2, Nkrf, Bzw2, Depdc1a, Pik3c3, Spcs1, Fth1, Haghl, Sema4a, Clasp1, Bcl2l2, N4bp2, Il12b, Erich6, Ube2n, Abi3,
Fig4, Trub2, Ndufaf3, Psmd9, B630019K06Rik, Mical3, Lmcd1, Nlgn2, Rnf10, Pip4k2c, Rnd1, Kdelr1, Inpp5e, Rtn4ip1, Dstyk, Etfbkmt, Tcf7l2, Nus1, Rab11a, Myl12a, Bcl2l12, Zfp488, Pqbp1, Pdia6, Gart,
Ogdhl, Gemin4, Pdxp, Hmga2, Thumpd1, Zfp710, Nek7, Ttc21b, Ivns1abp, Morf4l2, Bmp2k, Ccdc47, Ppp1r16b, Ggt1, Smyd3, Fam168b, Tuba1a, Mars2, Rbm45, Kxd1, Klhl9, Rnf26, Mettl23, Psmb7, Phpt1,
Hps5, Ctsb, Prrt3, Rarg, Dnajc24, Dtx1, Pgam1, Ppp1r15a, Tapbp, Mtpn, Ogg1, Fbxl14, Gramd2b, Nxf1, Ppp2r1a, Matn4, Clcc1, Defb36, Senp3, Hoxb5, Mov10l1, Sin3a, Xrra1, Dmac2l, Eloc,
Ak9, Gusb, Rad17, Mthfsl, Xrcc2, Hoxb3, Vps41, Cdc25a, Cyb561d1, Angel2, Ppfibp1, Stam2, Ap5b1, Vps52, Tab1, Tjp1, Mtx1, 2610008E11Rik, Prpf3, Zcwpw1, Uchl1, Brd8, Wdr11, Cyb5d1, Skil,
Rbpms, Cops7b, Cx3cl1, Insig2, Etf1, Tgfb1i1, Grpel2, Rpap1, Arg2, Slc25a15, Ube2i, Arhgef11, Ubac2, Rnf139, Slc22a20, Cdkn2c, Armh1, Sox7, Med26, Plk1, Copb1, Usb1, Kdm1b, Unc13d, Gstm4,
Zfp319, Med30, Bphl, Pus10, Wdr83os, Midn, Slc6a15, Pigw, Brd3, Scyl2, Plaat3, Dll1, Mettl25b, B3gat3, Ddx27, Hacl1, Cand1, Plod2, Wdr45, Fhod1, Zdhhc24, Enpp1, Pgm2, Mfsd8, Pcnx2,
Smim10l1, Pofut4, Anxa6, Anxa5, Glcci1, Celsr1, Kcnk6, Fkbp6, Lsm3, Oaz1, 4930535I16Rik, Spata6, Psenen, Cox6b2, Mtg1, Slc27a5, Nlgn1, Ech1, Pfkfb1, Odad1, Mrpl21, Snapc3, Stard7, Rpl26, Psmd11,
Casz1, Arl2, Herc4, Rnd3, Chchd5, Dbt, Gm9776, Atg2a, Casr, Plcb2, Sec13, Sinhcaf, Tirap, Atp5mc2, Btbd2, Clic1, Ptges2, Foxp4, Eif2s2, Lca5, H2ac23, Nucb1, Chd4, Pgap1, Arid3c,
Pde5a, Prcc, Kcna2, Ppp3cb, Ifi211, Nkain4, Amer1, Wdhd1, Zfp768, Pidd1, Bub3, Alox8, Mkln1, Cav3, Ciao2b, Cnppd1, Plcxd2, Ebf2, Smarcd3, Fbrsl1, Sgo1, Sipa1l3, Rsrp1, Tbc1d32, Ppfia2,
Smim19, Tmem143, Slc39a1, Rlf, Synpr, Cpap, Herc6, Cfb, Fam110b, Sephs2, Pak1ip1, Net1, Eif4g3, Vcpkmt, Ttf2, Pih1d1, Ak1, Rab5a, Socs1, Mecp2, Arl6ip6, Oser1, Itpr1, Sumo1, Helz,
Itgb1bp2, Birc3, Metap1d, Wasf1, Rps10, Rtca, Muc20, Fem1a, Nek5, Ikbkg, Rnasek, Dnajb9, Pigk, Xpc, Arhgap36, Ddx6, Grm4, Acacb, Gm28036, Stxbp5l, Masp1, Mcm6, Pltp, Gm28051, Slc1a7,
Mpc2, Ythdc1, Wdr74, Topbp1, Brcc3, Akt1s1, Mapk6, Tmem42, Gsk3b, Gprasp3, Eif3a, Eef2kmt, Cert1, Csrp1, Timm9, Cfap97d1, Gcdh, Minpp1, Emid1, Rps27a, Homer1, Trmo, Sh3gl1, Tm9sf4, Creb3l2,
Setd6, Cnot6l, Ppp1cb, Gm28043, Prkx, Ccm2, Dr1, Ckmt1, Col11a1, Lcp1, Fdx2, Hspa1b, Cirbp, Mtmr10, Itih5, Fbxw17, Pdzd7, Tmem220, Irf2bp1, Tpcn2, Tbc1d7, Tagln, Slx4ip, Crat, Pop1,
Bmyc, Yy1, Rnf31, Pdcd2l, Nt5c2, Dll3, Mapk14, Ca8, Cops7a, Stx4a, Tbc1d13, Ccdc88a, Trnp1, Mthfd2l, Kbtbd12, Myo1c, Calm2, Kat7, Tpr, Zfp239, Plk2, Gem, Ibtk, Jmjd7, Tpd52l1,
Dnah10, Kdm3a, Npy5r, Secisbp2, Rmi1, Cdc20, Gid8, Pms2, Ndufb8, Bmi1, Cfap210, Slc25a32, Tcp1, Gpd2, Mtg2, Utp25, Mal, Zbtb41, Cdc14b, 4933406P04Rik, Mtcl2, Bahcc1, Txn1, Cox10, Ndufb11,
Shank2, Cab39, Supt4a, Myadml2, Purb, Gm20695, Tmem140, Stx5a, Hivep2, Zfp513, Uqcr11, Qpctl, Epg5, Fgd1, Zfp566, Bclaf1, Med22, Rnh1, 6330409D20Rik, Rpl32, Prkacb, Esf1, Ctnnd1, Rpl30, Tekt1,
Arhgap6, Igf2bp2, Rad54l2, Prnp, Psma3, Nrm, Rcor1, Cenph, Cenpk, Pcna, Vamp4, Fbxl9, Sugp1, Man1b1, Pbld2, Slc45a3, Zmat2, Tmie, Usp45, Mrpl2, Irf9, Tex14, Gm21992, Adprs, Impa1,
Ebna1bp2, Celf3, Ppih, Med19, Sorbs2, Abhd3, Samd14, Ndufa6, Ccn2, Hsf2bp, Maco1, Tmem116, Inava, Prkar1a, St6galnac6, Pemt, Caln1, Tchp, Zfp143, Slc39a6, Snapc2, Cdh23, Palb2, Hycc1, Zfp266,
Zfp644, Yae1d1, Hccs, Psmd13, Slc35e3, Nek1, Jup, Adamtsl4, Sec31a, Trpc4, Fundc1, Pum3, Nphp3, Hdgfl2, Lrrc57, Smcr8, Wdr43, Ccnc, Porcn, Pomc, Napg, Spa17, Zfp655, Lancl1, Kptn,
Gba1, Mtfmt, Pou6f1, Msh4, Adgrl2, Kiaa0895, Ik, Nek6, Cdk9, Cib1, Cadm4, Anapc7, Pxmp2, Rusc2, Il18r1, Pus7l, Sumf2, Nasp, Sec22c, Med29, Rbfa, Tle4, Jmjd8, Ptpn18, Rab30,
Adgra2, Ankrd35, Atg101, Csnk1e, Engase, Gdpd3, Slc19a1, Iffo2, Setd5, Apoo, Fktn, Pdzd11, Zfp91, Acy1, Rad51d, Pex7, Hspa4, Pdlim5, Hcfc1, Gm28778, Eml6, Spag7, Tuba1c, Gm4779, Coro1a,
Ocel1, Sc5d, Trim2, Gcfc2, Bmpr1a, Nlgn3, Zfp948, Phf21a, Smpdl3b, Htr2c, Rrm2, Gsn, Chtop, Mast4, Atraid, Lypd2, Chaf1b, LTO1, Tial1, Fam221a, Gkap1, Fubp1, Pycr1, Ptp4a2, Acyp1,
Zmym3, Eif5a, Memo1, Gdi1, Prune1, Rnps1, Psmd3, Gng10, Lamb3, Hace1, Rad54l, Ccdc71l, Bola2, Drap1, Spem1, Mageh1, Rbpj, Kctd5, Col8a1, Clpp, Cyria, Phactr1, Usp25, Lix1l, Xpo6,
Bbs7, Psme1, Atp6v1b2, Sertad1, Yipf2, Saraf, Tulp4, Cox4i1, Mrpl1, Ino80b, Dars2, Nf2, Mrpl48, Lrrfip2, Morc4, Lefty1, Cerkl, Top6bl, Akap8, Tmem242, Nek8, Ccnl1, Nfib, Zfhx2, Elmo1,
Ccdc117, Srm, Gm19426, Nisch, Armc7, Mme, Hsd17b11, Cep41, Fbxo39, Cept1, Csde1, Kbtbd3, Dhrs11, Otud7b, Plekhg5, Egln3, Lemd2, Glrx, Polr1g, Derl3, Exd1, Ahctf1, Ankib1, Plrg1, Hpcal1,
Syt7, Poglut1, Rnf157, Traf4, Ddx19a, Mtpap, Trex1, Pdcd11, Rabgef1, Rab43, Bcat2, Zzef1, P2ry2, Gpx4, Psme3, Manf, Dnai2, Ndufb2, Matn3, Rps11, Thoc3, Cdt1, Stard3nl, Taf10, Zfp110,
Frs3, Ano10, A930033H14Rik, Grp, Rere, Gm42791, Abcf3, Usf2, D630045J12Rik, Znhit1, Krcc1, Szt2, Max, Sdhb, Rnf39, Anapc10, Slc26a6, Nr2c2, Tmem198b, Fbxw9, Nav3, Zcchc7, Pdcd5, Pttg1, Gnai3,
Ggct, Pacc1, Dpyd, Nod1, Chmp2b, Mob3c, Cdh11, Hat1, Nbr1, Fer1l4, Vwa7, Utp4, Chtf8, Pds5a, Acp7, Slc4a2, Isg20l2, Rps15, Mmp23, Btbd18, Snrnp35, Gm13090, Ppp1r15b, Ltbr, Prkag2,
Rilpl1, Ribc2, Atxn7l2, Cptp, Homer3, Rbl2, Kcnab3, Ccdc138, Kif18b, Zfp866, Cobl, Nudt17, Cnnm1, Hnrnpd, Sox30, Kdm3b, Abcc3, Prorp, Nufip2, Odad4, Banp, Acin1, Pi4ka, Ccdc15, Mphosph6,
Zwint, Mapk3, Shank3, Plin3, Prdm16, Rps17, Fzd1, Klf4, Lyplal1, Slc6a5, Svep1, Cyp51, Cat, Pam16, Ccdc162, 2010109A12Rik, Aldh9a1, Pcdh7, Rdm1, Creg1, Map3k20, Xrcc5, Ppm1d, Ift52, Ints5,
Kif14, Glce, Stk25, Rad50, Golga3, Psd3, Ccdc172, Dcaf12, Ccdc157, Prtn3, Larp6, Ankzf1, Abl1, Mrtfa, Srcin1, Cnbd2, Ranbp6, Myo1h, Myb, Zbtb43, Prrc2b, Sirt4, Ttc7, Rnf13, Zfyve9,
Aldh2, Abca2, Specc1, Kmt5c, Trim26, Rint1, Atf4, Nrxn2, Lamtor2, Optn, Pkd1, Mttp, Hnrnpm, Hhex, 9130008F23Rik, Dedd2, Acvr2b, Txnip, Wee1, Ypel3, Tmem119, Kctd20, Fem1b, Itgb3bp, Tlcd3a,
Aasdhppt, Fbh1, Msh3, Mak, Sppl3, Def8, Pate2, Utp14a, Tnfsf13, Csrnp2, Spats2l, Nipal1, Cklf, Veph1, Plpp5, Mmut, Hint3, Galnt18, Ranbp1, Nampt, Obscn, Trappc3, Sgip1, Maf, Mc3r,
Agbl5, Cfap263, Strc, Ube2e1, Rad9b, Usp3, Sec61g, Vps16, Atp7b, Zfp362, Rmnd5b, Rbm43, 2700049A03Rik, Ubr1, Crebzf, Bbs10, Edn3, Elmo3, Lrpap1, Ptcd3, Slc39a4, Pgd, Cdc123, Ap4b1, G3bp2,
Sash1, Focad, Rnf24, Kpnb1, Tmem222, Rpain, Hpn, 1700018B08Rik, Apoc2, Atp2b1, Alg9, Prss38, Ppil3, Phf1, Robo2, Rps13, Ilkap, N4bp3, Gnl3l, Mrpl39, Gpr6, Hagh, Gne, Drc8, Cfap20,
Epha7, Slc16a10, Taok2, Slc25a40, Ppm1m, B4gat1, Mrpl20, Smim29, Sema6d, Enpp5, Map1b, Epas1, Foxa3, Arl2bp, Spata1, Dnajc9, Rasgef1b, Paqr7, Mbnl3, Fkbp2, Fam193a, Fdft1, AY074887, Fbxo2, Bnip2,
Klf3, Lims1, Stau1, Strada, Adgrg6, Slc25a11, Ddr2, Isy1, Cul3, Fabp3, Tedc2, Irf4, Fam149b, Chac2, Ptpn12, Cfap97, Nt5m, Dusp22, Ric1, Brd9, Slc72a1, Zfp369, Gss, Dynlt3, Gm6133,
Rab6a, Zfp93, Snx29, Plekha8, Cebpd, Ankrd52, Smim20, Tmem176a, Mgst3, Ubap2, Pjvk, Ndufb6, Wdr55, Gm43720, Nom1, Got1, Galnt1, Rasal1, Hira, Myl6, Mis18bp1, Ncstn, Smg7, Adam11, Scg3,
Cuedc1, Ube2e3, Sufu, Alkbh7, Mmaa, H2az1, Cpd, Tlnrd1, Glrx2, Spsb3, Pgls, Mfn1, Cbln3, Smc1b, Fmn1, Luc7l2, Lrrc8d, Nipa2, Nrxn1, Psmg4, Lpin1, Utp15, Letm2, Cep295, Dclre1b,
Hspa4l, Rrp36, Gemin6, Gna11, Prr14l, Ube2v2, Tmem26, Asap3, Cep290, Ghrh, Plekhh2, Slc35d2, Gmnn, Fhl3, Rab11b, Acss2, Hbp1, C2, Zfp82, Hspa14, Txnl1, Tab3, Cep170, Gns, Thsd7a,
Napa, Amd1, Nrn1l, Med9, Ncln, Rara, Tbck, Timm8b, Irf1, Dnase2a, Slc6a20a, Hnrnpa1, Dcaf13, Cpsf2, Slc35b4, Il6st, Dst, Sart3, Chic1, Ifitm3, Man2c1, Heg1, Zfp157, Zmynd15, Aggf1,
Uggt1, Lrrk1, 1700113H08Rik, Naa25, Tssk3, Slc25a39, Rgs3, Med18, Dusp11, St6gal1, Micu2, Mtarc1, Pde8a, Klhdc3, Hexd, Wdr62, Upk3bl, Dcph1, Zmat4, Bod1l, Bag2, Hspb8, Sugct, Hoxa2, Gpr107,
Trex2, Sh3bgrl3, Man1a2, 1700020L13Rik, Cetn2, Armcx6, Fam161a, Fsd1l, Eri2, Stx12, Yars1, Faim, H3c1, Npdc1, Lbh, Mutyh, Zfp160, Klf14, Elavl4, Mmgt2, Canx, Med14, Capns1, Hmgn3, Mamstr,
Hoxc6, Gls, Sfpq, Dysf, Foxp1, Ftcd, Jpt1, Gng7, Polrmt, Tk2, Rhebl1, Alg12, Rpl7a, Anapc13, Cfap58, Pigt, Sqor, Btbd8, Adamts18, Klf16, Zfp740, Llph, Saxo2, Ajm1, Gsdme,
Csnk1g2, Amot, Cux2, Stag3, Ythdf2, Gatb, Ccdc137, Prodh, Nphp1, Sema4c, Ttc13, Cplane1, Cyp4f13, Dctn4, Ei24, Ints14, Snai1, Pcbp2, S100pbp, Tacc3, Tmem204, Krt15, Fgfr3, Hnrnpab, Tpx2,
Kat6b, Rnf5, Itpripl1, Sel1l3, Gnas, Hsd17b8, Sgms2, Yju2b, Tspan2, Acvr1b, Atad3a, Gtsf1, Amdhd2, Slc7a8, Taf1a, Cd276, Mmp25, Arhgef12, Gla, Slc10a7, Ciapin1, Acer3, Eif3b, Ercc6, Kdg4,
Zkscan8, Zcchc10, Nop58, Ppfia1, Map2k1, Ndufs3, Cog7, Hoxd3, Zfp629, Synj2bp, Trpc4ap, Mrps22, Dguok, Cask, Rab9, Ubr3, Slc49a4, Prkce, Pnpt1, Chp1, Chfr, Mideas, Lefty2, Rars2, Ggt5,
Kcnk16, Tnfrsf1a, Aasdh, Adgrf3, Zcchc9, Tmx1, Ddit4, Tstd1, Zfp28, Trim46, Kif21b, Raf1, Hspbp1, Ptpn13, Ccar1, Nat14, Ctnnbl1, Aagab, Fbxo42, Tnfrsf12a, Dpp3, Gm20517, Rbsn, Phospho1, Mrps12,
Mindy2, Faap24, Get3, Polr3f, Mxd4, Asb15, Commd1, Mrpl12, B4galt5, Rock2, Acsl1, Zcchc18, Nutf2, Drgx, Trmt10a, Ghsr, Nudt1, Syn3, Tcte2, Zfp995, Nup107, Api5, Cnrip1, Smpdl3a, Rad51b,
Serinc1, Ttc28, Mdh1b, Shcbp1, Runx3, Surf4, Nsa2, Dab2ip, Arhgef9, Gm12258, Prr14, Luc7l3, Tmf1, Ggact, Ptch2, Lrch3, Atp1a1, Nucleolin, Rassf1, Mmp15, Podxl2, Spmap2l, Pknox2, Abcb10, Mgat5,
G3bp1, Pigq, Tppp, Cnbp, Ano6, Map3k1, B3gat1, Gm6658, Ccdc63, Ndufv3, Fancb, Zgpat, Caskin2, Gcc2, Ngf, Rab33b, Tbc1d22b, Cxcl12, Esyt1, Troap, Sult2b1, Kdm2b, Whr1, Arih1, Rnf14,
Rrp9, Lyrm7, Mdfic, Actn4, Lta4h, Gpr137, Lnpk, Mepce, Prr36, Pik3r3, Mroh1, 5730596B20Rik, Fdps, Dgcr6, R3hdm1, Prrc2c, Rad9a, Ctcf, Sack1f, Mrpl52, Rinl, Srr, Cox7c, Grk5, Gatd1,
Mllt10, Nsmce4a, Kazald1, Tspan5, Hpf1, Stk16, Lrrc71, Scaf1, Rangap1, S100a16, Kcns1, Itfg1, Tubg2, Plekha4, Ssbp1, Pan3, Rad23a, Slc45a4, Rab27a, Slc7a6os, Parp11, Ggcx, Jmjd1c, Enkur, Kcna4,
Arfgap1, Ninl, Cmtr2, Chpf, Arhgef39, Tcea2, Phlda1, Gm27021, Fbxo11, Vdac3, Nolc1, Gjc1, Napepld, Oaf, Ppp4r1, Cdk5rap3, Scai, Chaf1a, Itga2b, Thoc6, Card11, Morf4l1, Dnajc21, Fam76a, Tspan14,
Fbn2, Nfs1, Paxbp1, Ndufa10, Ccl25, Mamdc4, Dnajb11, Rnf151, Tra2a, Ssh1, Lipt1, Uba2, Glis2, Zbtb6, Tescl, Rdh14, Coro7, Alox12, Eif4a1, Zfand5, F2rl1, Prmt7, Rnf121, Notch4, Jam2,
Ttll13, Vegfc, Ilk, Spop, Thoc1, Rab14, Zc3h6, Sema3g, Dlx2, Rce1, Rsad1, Tradd, Hmgxb4, Zup1, Lrsam1, Ahdc1, Olfml2b, Rhbdl1, Pik3r2, Lonp1, Brca2, Amz1, Obi1, Ermp1, Mrps30,
Uqcc2, Angptl8, Kitl, Tle3, Zbtb38, Nudcd2, Mrps2, Set, Arnt, B4galt2, Lypla2, Lancl3, Prss23, Ppp2r3d, Serpine2, B2m, Papss1, Nkx2-1, Nde1, Strn3, Smc5, Pigb, Psors1c2, Gm9958, Stk11,
Prss30, Rps23rg1, Nkapl, Aif1l, Fam120b, Mphosph10, Zfc3h1, Arf6, Pafah1b3, Crtc1, Abhd4, Pigx, Map2k3, Helb, Zfpl1, Sar1a, P3h4, Kif16b, Slc43a3, Schip1, Shkbp1, Cttnbp2nl, Irf2, Vipas39, Csnk1d,
Zfp120, H2ac6, Epb41l5, Rpl29, Uxt, Rabep2, Tm9sf3, Gabarapl1, Cdk10, Ssh3, Jdp2, Axl, Lyrm9, Lamc1, Wipf1, Dek, Gm20390, Agfg1, Mical2, Pms1, Arhgap18, Gm3336, Lrrc47, Rad51c, Tob1,
Il10ra, Adnp2, H3c2, Cfap44, Usf3, Lrfn4, Dclre1a, Fgf15, Brap, Dixdc1, Phb2, Dmtn, Rbfox2, Gm20537, Rpl13, Slc26a11, Tubgcp2, Dido1, Noc4l, Med31, Asf1a, Cope, Mybpc2, Gatad1, Trpm8,
Abcb8, Slc16a8, Mpg, Polr2f, Ivd, Hexim1, Tpmt, Cc2d1a, D130043K22Rik, Trappc6a, Tfg, Gins1, Sarm1, Arhgap40, Per3, Etfa, Phospho2, Cpeb3, Slc25a42, Wfdc3, Gpr146, Vps4b, Chdh, Dctn6, Cdan1,
Dgkg, Tex2, Hoxa5, Klhdc8b, Ppcdc, Nop10, Islr, Zfp770, Tpp1, Zfp942, Slc38a6, Mims1, Mthfsd, Synj1, Eif6, Dnajc11, Ints11, Ntan1, Rbm38, Ccdc86, Klhl35, Ctdnep1, Trdmt1, Pgk1, Ier5l,
Zbtb33, Ptbp2, Zfp90, Ccser2, Mlec, Sys1, Sppl2b, Pdgfrl, Wdr25, Panx2, Ube2z, Ppp1r2, Cebpa, Mat2a, Pknox1, Lrch4, Pfdn5, Dusp14, Phc2, Hspa5, Fastkd5, Tbc1d16, Ccnd2, Spata17, Nxph1,
H2bc7, Trmt1, Ipo11, Slc25a53, Rwdd1, Adat3, Mybl2, 4930558K02Rik, Ankrd12, Nt5c3b, Ppm1f, Bmf, Snx33, Chek2, Cnpy3, Cntn2, Pard6b, Atxn2l, Gm37988, Kif9, Tbc1d31, Tecr, Serinc4, Ptprd, Klhl12,
Osgin2, S1pr1, Frmd6, Raet1e, Rpa1, Ehbp1, Armc10, Slmap, Rbm11, Tubgcp3, Zmiz1, Snrpe, Poldip2, Tanc2, Zfp57, Sgsm3, Mrps24, Tmem154, Saal1, Fam13c, Hepacam2, Lbhd1, Senp1, Rnf135, Snrk,
Ubxn6, Naa16, Slc12a2, Rpl38, Fastk, Setdb2, Riox1, Foxm1, Cops8, Brdt, Ipo9, Nlk, Ifrd1, Uqcrq, F3, Synpo, Wars2, Scnn1b, Cbx1, Edc4, Pip4k2b, Fanca, Gpatch2, Msl1, Slc25a25,
Foxj3, Nup43, Nktr, Creb3, Kif5c, Uhrf2, Cmss1, Get4, Suox, Hdac8, Krt5, Catsperz, Epc1, Topaz1, Tbx5, Kif5b, Ints8, Cutc, Ergic3, Aebp2, Rnf213, Klhl7, Gm20458, Shld1, Wdr17,
Tmem126b, Ubxn8, Ccdc9, Fads6, Trio, Smg6, Ctnnb1, Klhl26, Babam1, Actl6b, Bbx, Tbp, Fam167a, Tmem59, Ddx18, Ubxn1, Duoxa2, 1700102P08Rik, Prpf6, Ube2g2, Pin4, Nfkb1, Zswim9, Tada2b, Rasal2,
Tfeb, Atp2a2, Vps13a, Pnkp, Trappc13, Camkmt, Prr13, Ldha, Uspl1, Prkar2b, Ube2r2, Sf3a2, Snrpn, Mrps34, Hook3, Dnah9, Rxylt1, Pot1a, Fahd1, Arl5b, Per2, Spata13, Ankrd13c, Anxa4, Polr1a,
Uba3, Dera, Wdr54, Prex1, Nol9, Cenpo, Ppip5k1, Igfals, Lrrc63, Dhx29, Kif2a, Poglut3, Pax9, Plpp3, Brca1, Dnttip2, Zfyve19, Zfp788, Mafk, Pfkfb3, Ndufs6, Nprl2, Col2a1, Aifm1, Eeig2,
Tmub2, Deup1, Kif2c, Cbll1, Stt3b, Trp53inp2, Kdelr2, Ggnbp2, Eif4e2, Tlx3, Rev1, Pikfyve, Clint1, Zfp524, Pwwp3b, Fbxo4, Spats2, Supv3l1, Selenoh, Pole, Ap3m1, Ddx59, Peg3, Mxd3, Il7,
Pabpn1, Kdm4d, Lmf1, Ppp1r12a, Kctd9, Zfp2, Slc33a1, Ddx21, Lrrc73, Amh, Kmt2a, Triobp, Zfp346, Tpsg1, Galnt6, Ackr3, Fam20a, Atp5f1e, E130116L18Rik, Plpp6, Zc3h7a, Copg2, Zfr, Pygo2, Fhip2b,
Rapgef1, Herpud2, Stk11ip, Mpdu1, Klc3, Akap1, Mid1ip1, Ogfr, Anapc5, Mis12, Aff1, Vat1l, Blzf1, Anks1, Cfap300, Smim41, Fance, Mrpl57, Ltv1, Ppp2r3a, Rcc1, Mrpl3, Src, Gm5475, Ube2d2a,
Trib3, Dlgap3, Fosl2, Sprtn, Zbtb3, Ndufa9, Catsper2, Bub1b, Gphn, Gsk3a, Sptbn1, Rufy3, Ogt, Ncald, Ift22, Sec14l5, Zcchc14, Zbed6, Ankrd46, Rpf1, Myadm, Ubr7, Oxld1, Slc25a22, Hddc3,
Lcn12, Tnfaip3, Asns, Limk2, Ss18, Mea1, Maea, Prpsap1, Sec61a1, Naxd, Phip, Tbc1d25, Rfx5, Exoc8, Chmp5, Map7d1, Pabpc1, Calml4, Prn, Sart1, Zbtb42, Il3ra, Cast, Mrc2, Usp29,
Siae, Zfr2, Brwd1, Ankrd40, Acaa2, Med13l, Ppil1, Faah, Nop2, Tsen2, Ppig, Isoc2b, Fn1, Gpatch1, Tgm2, Irf5, Rexo5, Trmt10c, P3h1, Apobec3, Ykt6, Nfic, Ccnl2, Clec16a, Sp3,
Spast, Kifc1, Akr1b10, Synrg, Sertad3, Timm23, Stpg2, Smndc1, Ubb, Serinc5, Cep350, Atxn2, Rrm2b, Cldn12, Mrps25, Pde7a, Ciao2a, Efcab9, Ipo7, Slc38a7, Chmp3, Lat2, Emg1, Cdk5, Erich2,
Atp9a, Gm28374, Brms1, Nipsnap2, Pik3c2a, Pmpcb, Rbbp9, Mrtfb, Mtres1, Pigu, Tut7, Pgap6, Pmp22, Paqr3, Sp6, Malt1, Uqcc3, Dnajc7, Entpd7, Hnrnpa0, Gatad2b, H4c1, Rnmt, Spg21, Slc41a2,
Ndufa8, Rap1b, Cox16, Abi1, Siah1a, Crybb2, Prdx6, Mbtps2, Tbcc, Stk36, Hoxb13, Mocs1, Ints6, Sbk1, Mgll, Lsamp, Riok3, Ptgds, Scn2a, Rdh10, Hnrnpk, Smtn, Ier2, Phactr2, Gpx1,
Ing4, Iws1, Fyttd1, Magi3, Zrsr2, Fbxl15, Uba1, Srgap3, Atg4d, Rsbn1, Rbms1, Pkhd1l1, Zfp746, Sat1, Pdpr, C2cd2l, Sft2d1, Unc5b, Cep44, 1700064H15Rik, Spdl1, Glul, Gtf2a1l, Zfp280d, Cep55,
Crtap, Rcc1l, Rab31, Ikbip, Slc5a6, Chek1, Slc30a6, Smdt1, Cep120, Slc7a6, Tfap4, Elp6, Ulk1, Cox7a2, Pced1a, Slc6a4, Opa3, Maf1, Slc71a2, Dnai7, Rapgefl1, Cnih4, Nhlrc3, Cd63, Katnip,
Topors, Hsd17b10, Coq5, Tcf23, Alkbh3, P4htm, Dot1l, Ece2, Galk1, Mtnr1b, Arhgef2, Eloa, Cherp, Rfx3, Slc67a2, Mtfr2, Palld, Pcid2, Npas4, Hbegf, Hps1, Prss16, Nfya, Safb2, Acbd4,
Tet3, 2810021J22Rik, Cdk5r1, Muc1, Nmral1, Sbno1, Rps20, Kidins220, Lef1, Prpsap2, Aanat, Phlpp1, Deptor, Rusf1, Cacna1e, Dctd, Gstt3, Pabpc5, Paqr9, Ucp2, Coro6, Glg1, Spg11, Tet2, Kpna4,
Kdm5c, P2rx4, Phlda3, Usp37, Smpd2, Stx16, Psmd8, Pcp4l1, Exo1, Timm21, Spred3, Dnal4, Gpank1, Cdk4, Mex3a, Epb41l3, Nrg1, Pop5, Tcp11l2, Nit1, Gm5134, Fam131a, Magi1, Gpm6b, Rad51,
Vgll4, Usp6nl, Asprv1, Rnf11, Stx1a, Ctdsp1, Mtmr2, Hacd1, Setd2, Lrrc41, Sypl2, Primpol, Esyt2, Fut7, Nubp1, Kcnb2, Cnp, Psma8, Psma7, Fbxo48, Terf2, Dnali1, Asah1, Sp2, Usp36,
Ubiad1, Cox6c, Sdf2, Cdkn2d, Gpld1, Twist1, Abcd3, Cops4, Ptpn3, Rab22a, Tmem237, Rpp14, Rasgef1a, Rad18, Psme2, Crb2, Htra2, Rpl22l1, Ptk7, Coro2b, Pcbd1, Xrn1, Mapk11, Hmgn2, Uqcc5,
Marchf2, Rnpepl1, Pagr1b, Ift46, Unk, Kif13a, Sycp2, Abhd5, Sf1, Ago1, Psmc5, Insyn1, Gse1, Sugp2, Rpl4, Hsd17b7, Dctn1, Mapkap1, Mettl25, Ca13, Ccdc57, Plscr1, Gak, Jade3, Dusp7,
Tbx1, Map3k5, Ube2c, Vps50, Swt1, Clic5, Kif7, Cnih2, Ppan, Trim44, Tesmin, Sir2l1, Ipo8, Zdhhc16, B3gnt5, Swi5, Atg12, Hs2st1, Rc3h1, Zfp473, Utp14b, Lmbr1l, Pla2g7, Zfp536, Scrn2,
Chpt1, Bcl9, Tsg101, Slc4a3, Rpl31, Slc25a2, Rcl1, Adam3, Disp2, Zscan25, Vav1, Entrep3, Itgb1, Zbtb7b, Fbl, Zfand2a, Sall4, Gtf2f2, Npcd, Alcam, Abhd12b, Tent5b, Necap1, Ifnar1, Barhl1,
Cebpzos, Elk3, Tcf12, Map6, Cracr2b, Tubb2a, Hoxc8, Rpp21, Rbm14, Tmem107, Rab3a, Pja1, Amigo1, Dnajc10, Fip1l1, Etv5, Fbxo45, Abcb6, Opa1, Tmem168, Bcor, Nup85, Slc38a12, Atp7a, Gapvd1,
Hibch, Spata6l, Mettl15, Cox6b1, Grin1, Mcc, Rab3d, Akr1b1, Ar, Pfn2, Cdkl3, Rufy2, Rita1, Srsf4, Vps33a, Trim45, Ncbp3, Zfp592, Mrpl30, Prox1, Eftud2, Hdgf, Ophn1, Gramd4, Arhgap21,
Cpsf4, Sec23a, Gnai2, Camk2n2, Rbbp6, Anks3, Gfpt1, Psd2, Tars1, Slc44a3, Sh3pxd2b, Slc35a2, Zfp771, Rbm5, Khsrp, Hrh3, Pierce2, Ubl5, Trpt1, Cct2, E030030I06Rik, Khk, Zdhhc14, Pianp, Esrp1,
F8a, Hgsnat, 1810062G17Rik, Zfp275, Kank2, Psmc4, Ypel1, Dmpk, Sptbn4, Rps28, Srek1ip1, U2af1l4, Snx16, Vat1, Zfp354a, Bbs4, Gskip, Qtrt2, Psmc6, Lsm7, Ppif, Vcpip1, Ccdc126, Tef, Glra1
